# duplex kidney

Organism: Mus musculus (genes given as human orthologs)
Source: Harmonizome dataset MPO Gene-Phenotype Associations
Set type: phenotype
Association: gene-phenotype associations from phenotyping studies of knockout mice
Measurement: association by various assays depending on phenotype

a kidney that is split into two separate collecting systems; there may be a duplex ureter or a single ureter; may present unilaterally or bilaterally (Mammalian Phenotype Ontology, MP_0004017)

Genes (14):
- BMP4 (bone morphogenetic protein 4)
- CC2D2A (coiled-coil and C2 domain containing 2A)
- CPLANE1 (ciliogenesis and planar polarity effector complex subunit 1)
- CXCR4 (C-X-C motif chemokine receptor 4)
- DNAH11 (dynein axonemal heavy chain 11)
- DNAH5 (dynein axonemal heavy chain 5)
- DYNC2H1 (dynein cytoplasmic 2 heavy chain 1)
- FOXC1 (forkhead box C1)
- LZTS2 (leucine zipper tumor suppressor 2)
- MKS1 (MKS transition zone complex subunit 1)
- NFIA (nuclear factor I A)
- TBC1D32 (TBC1 domain family member 32)
- WDPCP (WD repeat containing planar cell polarity effector)
- ZBTB14 (zinc finger and BTB domain containing 14)

Link: http://www.informatics.jax.org/searches/Phat.cgi?id=MP:0004017
